Organism: Homo sapiens
Source: DSigDB
Evidence: ChEMBL activity

Targets (1):
- SLC19A1 (solute carrier family 19 member 1)

Compound: Raltitrexed
